Organism: Mus musculus
Source: Mouse Genome Informatics, Mammalian Phenotype annotations of single-gene genotypes

Genes whose perturbation gives this phenotype (5):
- Tlr8 (toll-like receptor 8): Tlr8<tm1Vlcg>/Tlr8<tm1Vlcg> PMID:20811154
- Bcl2l11 (BCL2 like 11): Bcl2l11<tm1Sjk>/Bcl2l11<tm1Sjk> PMID:16055554
- Cog6 (component of oligomeric golgi complex 6): Cog6<tm1a(EUCOMM)Wtsi>/Cog6<tm1a(EUCOMM)Wtsi>
- Lratd2 (LRAT domain containing 2): Lratd2<em1(IMPC)Ccpcz>/Lratd2<em1(IMPC)Ccpcz>
- Ptprj (protein tyrosine phosphatase receptor type J): Ptprj<tm1.2Weis>/Ptprj<tm1.2Weis> PMID:18249142

Phenotype: increased B-2 B cell number
greater number of conventional B cells subject to antigenic stimulation and dependent on T cell help and with a distinct surface marker expression pattern from B-1 B cells
Identifier: MP:0008206
Synonyms: increased number of B-2 cells
Parent terms: is a abnormal B-2 B cell morphology; is a increased mature B cell number
